glutamate degradation VII
Mus musculus, MouseCyc, ConsensusPathDB

Genes (4):
Fh1, Sucla2, Got2, Suclg1
